# Kariminejad neurodevelopmental syndrome

Organism: Xenopus laevis
Source: Alliance of Genome Resources disease annotations
Evidence codes: IEA electronic annotation

An autosomal recessive intellectual developmental disorder characterized by global developmental delay with delayed walking by a few years, speech delay, and impaired intellectual development that has material basis in homozygous mutation in the RBSN gene on chromosome 3p25.

Associated genes (2):
- rbsn.S (rabenosyn, RAB effector S homeolog): implicated via orthology, IEA based on RBSN (Hsa)
- rbsn.L (rabenosyn, RAB effector L homeolog): implicated via orthology, IEA based on RBSN (Hsa)

Identifier: DOID:0061158
Synonyms: KAREVS; KARIMINEJAD-REVERSADE NEURODEVELOPMENTAL SYNDROME
Parent terms: is a autosomal recessive intellectual developmental disorder
